hyp7
Caenorhabditis elegans, WormBase anatomy annotations

Postembryonic large hypodermal syncytium, hermaphrodite

Identifier: WBbt:0004250
Parent terms: is a hyp7 precursor cell
Child terms with annotated genes: V5L.a nucleus (1)

Genes expressed here (2):
- sox-2 (HMG box domain-containing protein;Transcription factor sox-2): WBPaper00047042
- ztf-6 (Zinc finger protein ztf-6): WBPaper00053268

Further genes annotated to more specific terms (1):
- pop-1 (Protein pop-1)
